# movement in environment of other organism involved in symbiotic interaction

Organism: Homo sapiens
Source: Harmonizome dataset GO Biological Process Annotations
Set type: biological process
Association: gene-biological process associations from curated gene annotations
Measurement: association by literature curation

The directed movement of an organism or motile cell on, within or near a second organism, where the two organisms are in a symbiotic interaction. (Gene Ontology, GO_0052192)

Genes (49):
ITGB1, CD81, SERPINB3, KPNA3, CD4, NPC1, ACE2, GRK2, PPIA, HAVCR1, CXCR4, ITGA2, ICAM1, SLC52A2, CXADR, ANPEP, CLEC5A, ZNF639, ITGAV, ITCH, DYNLT1, SLC20A2, SIVA1, AXL, SLC52A1,
PVR, UVRAG, ITGB3, CCR5, XPR1, GAS6, CD55, TNFRSF14, SLC1A5, CLEC4M, GYPA, DPP4, WWP2, EPS15, HYAL2, WWP1, NUP153, ITGB7, VPS18, NECTIN1, VPS16, VAMP8, DAG1, ITGB6

Link: http://amigo.geneontology.org/amigo/term/GO:0052192
